Organism: Homo sapiens
Source: Harmonizome dataset GeneRIF Biological Term Annotations
Set type: biological term
Association: gene-biological term associations from literature-supported statements describing functions of genes
Measurement: association by literature curation

Genes (8):
- CDKN2A (cyclin dependent kinase inhibitor 2A)
- HMGA1 (high mobility group AT-hook 1)
- HMGA2 (high mobility group AT-hook 2)
- MRTFB (myocardin related transcription factor B)
- NFIB (nuclear factor I B)
- PLPP3 (phospholipid phosphatase 3)
- RB1 (RB transcriptional corepressor 1)
- ZFTA (zinc finger translocation associated)

Set: lipomas
